GO term: hyaluronan catabolic process
Species: Canis lupus familiaris
Database: Gene Ontology annotations
Description: The chemical reactions and pathways resulting in the breakdown of hyaluronan, the naturally occurring anionic form of hyaluronic acid. Hyaluronan is a type of non-sulfated glycosaminoglycan composed of the repeating disaccharide unit beta(1,4)-D-glucuronic acid-beta(1,3)-N-acetyl-D-glucosamine.
Identifier: GO:0030214
Synonyms: hyaluronan breakdown; hyaluronan catabolism; hyaluronan degradation
Parent terms: is a glycosaminoglycan catabolic process; is a hyaluronan metabolic process
Aspect: biological process
Evidence codes: IBA biological aspect of ancestor; IEA electronic annotation; ISS sequence or structural similarity

Genes annotated directly (1):
- TGFB1 (transforming growth factor beta 1): involved in, IEA; ISS

Genes annotated directly: involved in, IEA (8):
CEMIP2, HEXA, HEXB, HMMR, HYAL1, LYVE1, SLC9A1, STAB2

Genes annotated directly: involved in, IBA; IEA (4):
HYAL4 GUSB HYAL6 SPAM1
